# KLF8 (KLF transcription factor 8)

Organism: Homo sapiens
Source: ChEA3 tissue library, all tissues
Content: genes co-expressed with the factor in samples of this tissue

Co-expressed genes (300):
CCDC122 CFAP69 HTN1 CTD-2311M21.2 MCF2L2 AL023806.1 AP002962.1 SPATA6L WTIP ZC3H11D INTU RPAP2 KCNV1 CCDC169 ZNF670-ZNF695 NXNL2 LHFPL5 CCDC125 FBXO15 NOPCHAP1 FRK LINC02898 AC008072.1 FAM228B OLA1P3
ARHGAP28 TIGD1 ASB3 RP11-193I22.2 ERVW-1 CYB5R5 REXO1L1P ASPA DYNAP ABCA9 SPTLC3 RP11-455G16.1 EFCAB3 IGFL4 ZNF471 FCRL5 SHISA9 CLN5 CCDC30 CCDC90B FAM241A PGBD2 TPH2 TMEM212 ACOT11
INO80C B4GALNT2 EPPIN TCAF2 MIPOL1 HELB PCDHA4 TMC2 AKR1B15 FGF13 ZNF37A TEX9 MTRFR ADAMTSL3 ODF2L RP11-307A17.2 PDE6A KCNE4 CYB5R4 APOL4 TOGARAM2 POU5F2 TMEM182 SRD5A1 KIAA1328
CDKL5 MYORG GSTO2 GALR1 ZNF891 RP5-1000K24.2 ALG11 CYSLTR1 UTS2B SLFN12L HLA-L EFCAB12 RP11-153M7.3 ABCC9 PKD1L2 RP11-74M13.4 ANKLE1 WHAMMP3 RP11-484L7.2 KYNU C2orf92 CFAP92 RP11-536C10.3 WDPCP PRDM7
ZSCAN30 MPV17L SLC22A25 XRCC2 ATP10B TCF23 ZNF519 LDHAL6CP ROCK1P1 ZBTB8B FAM221A KIR3DX1 SMAD2 STK33 RP11-10O17.1 ACKR2 ZNF382 DDHD1 CECR7 MYLK3 POTEC ADAM32 SHC4 RP11-453N18.1 CER1
GLIPR1L2 FOXL2NB FSIP2 RASEF ASTN2 ZNF793 RP11-646I6.3 ATXN3 TTC7B C12orf60 ZDHHC15 CSPG4P12 ZNF441 GPR137C TTC34 HCAR1 TMEM45A C4orf36 AP4S1 PRDM5 SULT1C5P TBL1XR1 RP11-169L17.3 CCDC144A HNRNPA1P54
CAPS2 REDIC1 ATP9B KCNMB1 SULT1B1 SLC14A2 CEP43 CCDC144BP THUMPD1 TEX35 NEDD4 EYS FAM47E SCART1 AC007256.5 C2orf81 OR11A1 PPP5D1P CATSPERB HTRA4 SFT2D2 KIAA2012 OPRD1 ZNF280D HSD17B2
FBXO48 RP11-9J18.1 BLOC1S6 USHBP1 CFAP97D1 DNM1P51 ABCA6 MBD5 SAG C4BPB LINC00680 RGSL1 SBSPON RP11-749H20.3 ANKRD20A19P EPB41L4A ORC4 CMSS1 RGPD5 CTD-2554C21.2 ZNF37BP GNRHR2 RP1-76C18.1 KCNJ5 INSL6
CATSPER2 DLEU1 TOR1AIP2 LCLAT1 CA5B TRAPPC3L RP11-386I23.1 EFCAB6 ZNF445 BMS1P17 HLA-DQA1 RP11-308D16.2 RP5-1063M23.3 OR7D2 ZNF829 CA5A DRC8 C8orf34 NPAP1 WFDC1 ATP5F1AP10 RDH16 AGO3 CTC-281F24.3 TCEANC2
ZBTB25 BCAS4 AC024560.3 ALPK1 TRIM73 CRYBB2P1 TFPI RPS6KA5 ZNF621 DYNC1I1 ADAMTS16 ZNF675 TMEM213 RHOBTB3 GOLGA2P5 F2RL3 TMEM236 OPHN1 TSLIG3C SLC35E3 ZNF442 FOXD4L5 CHRM5 SLC7A14 DBT
REL EFCAB5 MDM4 HINFP FTO TTC39B RP11-526A4.1 PLEKHA5 ZNF26 LRIG2 ZNF347 PATE4 KLRD1 ZNF385C RP11-568K15.1 ACBD7 SLC27A5 PDE12 CCDC81 NAALADL2 ZNF780A SFXN2 UVSSA TCTN1 CYP26A1
NPFFR1 STRC GABPB2 AP006285.1 AP006285.2 DELEC1 GLB1L3 CCDC148 L2HGDH ZNF713 MGAT4C SEC14L6 ZNF470 PCSK5 RP11-44F14.1 ZNF8 RILPL1 PXMP4 RP11-551L14.4 CATSPERG GTF2IP7 UNC80 MORC4 ANKRD20A3P CLLU1
